Gene set: celecoxib
Species: Homo sapiens
Database: Harmonizome dataset CTD Gene-Chemical Interactions
Link: http://ctdbase.org/detail.go?type=chem&acc=C105934
Set type: chemical
Association: gene-chemical associations by manual literature curation
Measurement: association by literature curation

Genes (118):
CDKN1A LCT CHUK TP53 PTGS2 TNFRSF11B SQSTM1 SPP1 CCND1 NRG1 MMP2 CCL2 MMP9 RB1 TNFRSF10A MCL1 ACHE BAX CTNNB1 CAV1 TNFRSF10B PTGS1 CYP1A2 AKT1 CAT
MAPK8 DFFA GPX1 FAS PTGES AR ACTA2 TGFB1 ABCB11 BID SI CCND2 FOS CASP9 TNF RHOC MKI67 PPARD H2AX SOD2 MAPK3 CDKN1B HMOX1 ABCB1 JUN
NGFR BAK1 NR3C1 VEGFA PPARG PCNA PTGDS MAP2K2 SLC31A1 CDK4 IL2 SSTR2 RHOB CYP2C9 FASN MET CDK2 PARP1 CASP3 CASP6 GSK3B SULT2A1 RHOA BCAR1 ALOX5
TGFA FSHB BCL2 HPGD LHB MAPK14 STAT3 DDIT3 CA3 APP CYP19A1 BCL2L1 MAP2K1 CDH1 IL6 PPARA STS FADD ABCC5 NOS2 MPO ABCC4 CXCL8 BIRC5 NFKB1
IL1B TNFSF10 SOD1 BBC3 MAPK1 REN IL10 CASP7 CA2 ABCC2 EGFR RELA NFKBIA EDNRB PDPK1 PLA2G4A CASP8 MYC
